carbohydrate biosynthetic process (GO:0016051)
Rattus norvegicus, miEAA, GO Annotations indirect mature

microRNAs (2):
- rno-miR-7a-5p
- rno-miR-7b
